# ZIC3 (Zic family zinc finger 3)

Organism: Homo sapiens
Source: ChEA3 tissue library, pancreas
Content: genes co-expressed with the factor in samples of this tissue

Co-expressed genes (300):
C8orf34 SLC5A12 OR5A1 OPN1MW AL590763.16 CCDC144NL CLCNKB GOT1L1 PCDH11X PTPN5 LCN15 CCDC160 UGT3A1 PRDM13 SLC2A14 LPA SIGLEC29P TTC6 IGKV2D-14 RP11-548K12.5 FAM166AP6 TUBBP5 NUP210P1 FKBP4P8 OPN1MW3
UBQLN3 REXO1L6P C19orf67 SIGLEC21P TFAP2B TEKTL1 TNNI1 TUBB8P5 ABCB10P1 AC009133.22 SIAH1P1 FAM47DP RNASEH1P1 RP11-583F24.3 CYP11B2 OR2T3 WDR31 DUX4L34 MROH4P USP17L23 PROK1 SOX14 FRMPD2 GPC3 SLC29A4P2
POM121L3P RCC2P5 GJA8 AC090774.2 SALL1P1 SLN CYP2E1 OR5D15P FAM47B FGF13 PRR20A PRR20B PRR20D PRR20E RP11-486O13.3 TBC1D28 OPN1MW2 ARHGAP28 RNASEH1P2 MCRIP2P1 CST9 PRAMEF25 RP13-580B18.2 PRAMEF18 PITX2
S1PR3 SLC22A25 KCNN2 CETN1 ZNF646P1 AC105342.1 OR4D6 BAGE2 MKNK2P1 BPIFB4 CICP20 KIN SLC2AXP1 RP11-93K22.7 RP11-597A11.3 SPMIP8 CA14 SNRPCP18 BPIFA3 TMC3 OR10U1P HAND1 KHDC3L PRR20C RP11-21C4.5
RP11-104C4.2 PRNT GOLGA2P9 SLCO1A2 ZIC4 TUBB8 RBM22P6 ITIH6 RP11-766F14.2 ANTXRL CHAT TCP10L3 SSX3 TMTC1 MAGEB6B RP11-192I24.1 PABPC1P12 CDH8 RP11-395L14.13 CTBP2P3 RP11-432M8.5 PRB4 RP11-989E6.11 AC136616.1 DUX4L45
RP11-822E23.6 SLC20A1P2 USP6 SLC6A10P SULT1C5P TBC1D3P5 FRG2LP R3HDM2P1 SRRM4 DNAJB8 OR2M3 DMRTC2 SPATA31E1 NXF4 AZGP1P1 MAGEB4 CHRNA7 CSMD3 BIN2P1 KRT38 CKBP1 TPD52L1 RGR OTOG GOLGA2P11
OR5D14 RP11-332P22.2 CT476828.21 CT476828.5 GOLGA8F SLC6A6P1 MYCLP2 RP11-231I13.2 MAPK9 CPN2 ADGRD1 MED15P7 CCDC177 HCRTR2 RP11-536C10.21 UROC1 OR4A21P CSRP2 LECT2 NTRK3 AC127383.1 KIAA2012 RP11-746P2.6 CFHR5 PRB2
KCNV1 FOXD4L5 EPS15P1 HM190170.1 KRT17P5 CACNG3 PCDHA4 EBF2 GRAMD4P2 OPN1LW KRT76 OR4C4P RP11-9J18.1 OR11A1 TMEM35A PPP1R26P2 DNAH11 RP11-807H22.5 OR2W5 SUCLG2P4 OR4Q2 PHKG1P2 TULP1 SPATA31B1P RARRES2P7
TEX13A GLDCP1 RP11-726G1.1 PRKAG3 FKRP OR5L1 RP11-684B2.5 ALG11 IGFL4 BAMBI MTCO1P9 FAM166AP5 IMP3P1 QPRT AC008072.1 RP11-69M1.1 OR2T27 SLC7A15P USP17L2 OR2T35 LA16C-60G3.8 RP11-232A1.2 CICP24 PRB1 H1-1
OR2W4P SPATA31A3 SYAP1 AIPL1 TBC1D29P ZCCHC12 DLGAP2 TTC24 H1-4 SFTPB TMEM98 COL20A1 CYP4A11 CYP4A22 GS1-590J6.2 AKR1B15 CLUHP11 CH507-254M2.6 DNM1P34 MTND6P17 RP11-589F4.2 USP17L7 CDX4 CDKL5 GRIN2B
NANOGP10 RP11-169L17.3 AMHR2 CLUHP5 PES1P1 CCER1 OR5M8 SOSTDC1 CT47A12 DNM1P46 AE000660.4 OR7E94P SPATA31E2P CNN2P7 ROCK1P1 TRIM80P GALR1 RP11-455G16.1 PRDM9 SLC39A2 RP11-368J22.2 LMAN1L TBC1D3P2 ZNF670-ZNF695 PATE4
KLF8 AWAT2 ERVW-1 MPP4 TOGARAM2 NUDT10 POFUT3 MARCKSL1P2 SLC14A2 AQP7P4 SCHIP1 ABCC11 SHANK1 TLR12P OR2B4P LRTM2 BIN2P2 HTRA4 RAC1P6 ASIC4 ADAM18 SERPINA13P ECM1P2 GADL1 SHISA9
